GO term: one-carbon metabolic process
Species: Escherichia coli K-12
Database: Gene Ontology annotations
Description: The chemical reactions and pathways involving the transfer of one-carbon units in various oxidation states.
Identifier: GO:0006730
Synonyms: one carbon metabolic process; one carbon metabolism; one-carbon metabolism; one-carbon transfer metabolic process; one-carbon transfer metabolism
Parent terms: is a small molecule metabolic process
Child terms with annotated genes: tetrahydrofolate interconversion (6)
Aspect: biological process
Evidence codes: IEA electronic annotation; NAS non-traceable author statement; TAS traceable author statement

Genes annotated directly (6):
- purU (formyltetrahydrofolate deformylase): acts upstream of or within, TAS PMID:17645794
- folE (GTP cyclohydrolase 1): involved in, IEA
- gcvT (aminomethyltransferase): involved in, NAS PMID:8375392
- gcvP (glycine decarboxylase): involved in, NAS PMID:8375392
- lpd (lipoamide dehydrogenase): involved in, NAS PMID:8375392
- gcvH (glycine cleavage system H protein): involved in, NAS PMID:8375392

Complexes and other annotated entities (1):
- Glycine cleavage system complex: involved in, NAS PMID:8375392

Further genes annotated to more specific terms (6):
- metE (cobalamin-independent homocysteine transmethylase)
- metF (5,10-methylenetetrahydrofolate reductase)
- glyA (serine hydroxymethyltransferase)
- folD (bifunctional methylenetetrahydrofolate dehydrogenase/methenyltetrahydrofolate cyclohydrolase)
- metH (cobalamin-dependent methionine synthase)
- fau (5-formyltetrahydrofolate cyclo-ligase)
